GO term: purinergic nucleotide receptor signaling pathway
Species: Sus scrofa
Database: Gene Ontology annotations
Description: The series of molecular signals initiated by an extracellular purine nucleotide binding to its receptor, and ending with the regulation of a downstream cellular process, e.g. transcription.
Identifier: GO:0035590
Synonyms: purinergic nucleotide receptor signalling pathway
Parent terms: is a cell surface receptor signaling pathway
Child terms with annotated genes: G protein-coupled purinergic receptor signaling pathway (6); G protein-coupled purinergic nucleotide receptor signaling pathway (12)
Aspect: biological process
Evidence codes: IEA electronic annotation

Genes annotated directly: involved in, IEA (8):
- HCAR2 (hydroxycarboxylic acid receptor 2)
- P2RX1 (purinergic receptor P2X 1)
- P2RX2 (purinergic receptor P2X 2)
- P2RX3 (purinergic receptor P2X 3)
- P2RX4 (purinergic receptor P2X 4)
- P2RX5 (purinergic receptor P2X 5)
- P2RX6 (purinergic receptor P2X 6)
- P2RX7 (purinergic receptor P2X 7)

Further genes annotated to more specific terms (17):
ADORA1, ADORA2A, ADORA2B, GPR171, GPR34, GPR87, GPR88, P2RY1, P2RY11, P2RY12, P2RY13, P2RY14, P2RY2, P2RY4, P2RY6, PTAFR, TMIGD3
